Disease: toxic pneumonitis
Species: Homo sapiens
Database: Alliance of Genome Resources disease annotations
Description: A pneumonia that is an acute inflammation of the lungs induced by inhalation of metal fumes or toxic gases and vapors. It is a sentinel health event (occupational) associated with exposure to ammonia (refrigeration, fertilizer, and oil refining industries), chlorine (alkali and bleach industries), nitrogen oxides (silo fillers, arc welders, and nitric acid industry), sulfur dioxide (paper, refrigeration, and oil refining industries), cadmium (processors and cadmium smelters), trimellitic anhydride (plastics and organic chemical synthesis), and vanadium pentoxide (boilermakers). The two types of pulmonary agents are central and peripheral. Central pulmonary agents, for example, ammonia, are water soluble irritants that injure the upper airways. Peripheral pulmonary agents, for example, phosgene, NOx, and PFIB, are slightly water soluble irritants that injure the alveolar-capillary membranes. Chlorine has both central and peripheral effects.
Identifier: DOID:551
Synonyms: acute chemical fume pulmonary edema; acute chemical pulmonary edema
Parent terms: is a pneumonia
Evidence codes: IEA electronic annotation

Associated genes (12):
- CCL2 (C-C motif chemokine ligand 2): implicated via orthology, IEA based on Ccl2 (Rno)
- CCL5 (C-C motif chemokine ligand 5): implicated via orthology, IEA based on Ccl5 (Rno)
- CX3CL1 (C-X3-C motif chemokine ligand 1): implicated via orthology, IEA based on Cx3cl1 (Rno)
- CXCL1 (C-X-C motif chemokine ligand 1): implicated via orthology, IEA based on Cxcl1 (Rno), Cxcl3 (Rno) | marker via orthology, IEA based on Cxcl3 (Rno)
- CXCL2 (C-X-C motif chemokine ligand 2): marker via orthology, IEA based on Cxcl2 (Rno), Cxcl3 (Rno) | implicated via orthology, IEA based on Cxcl1 (Rno), Cxcl2 (Rno), Cxcl3 (Rno)
- CXCL3 (C-X-C motif chemokine ligand 3): implicated via orthology, IEA based on Cxcl1 (Rno), Cxcl3 (Rno) | marker via orthology, IEA based on Cxcl3 (Rno)
- CXCR2 (C-X-C motif chemokine receptor 2): implicated via orthology, IEA based on Cxcr2 (Rno)
- IL10 (interleukin 10): implicated via orthology, IEA based on Il10 (Rno)
- IL6 (interleukin 6): implicated via orthology, IEA based on Il6 (Rno)
- SELP (selectin P): implicated via orthology, IEA based on Selp (Rno)
- TNF (tumor necrosis factor): implicated via orthology, IEA based on Tnf (Rno)
- VCAM1 (vascular cell adhesion molecule 1): implicated via orthology, IEA based on Vcam1 (Rno)
